tubular aggregate myopathy 2
Mus musculus, Rat Genome Database disease ontology annotations

A myopathy that is characterized by the presence of tubular aggregates in myofibrils and has material basis in heterozygous mutation in the ORAI1 gene on chromosome 12q24.

Identifier: DOID:0080686
Synonyms: TAM2
Parent terms: is a autosomal dominant disease; is a Tubular Aggregate Myopathies
Evidence codes: IAGP association of genotype and phenotype; ISO sequence orthology

Genes annotated directly (1):
- Orai1 (ORAI calcium release-activated calcium modulator 1): IAGP from MouseDO; ISO from OMIM; ISO from ClinVar PMID:23447534
